# ELF1 (E74 like ETS transcription factor 1) (part 7 of 9)

Organism: Homo sapiens
Source: GTRD 20.06
Method: at least one ChIP-seq meta-cluster of the factor in the promoter, -1000 to +100 bp from the transcription start site

Bound genes, continued:
MIR6765, MIR6771, MIR6775, MIR6781, MIR6790, MIR6811, MIR6813, MIR6815, MIR6821, MIR6833, MIR6835, MIR6853, MIR6855, MIR6860, MIR6876, MIR6892, MIR6893, MIR7-2, MIR7-3, MIR7-3HG, MIR7153, MIR7155, MIR760, MIR762, MIR762HG,
MIR770, MIR7843, MIR7845, MIR7849, MIR7850, MIR7973-2, MIR7974, MIR8059, MIR8064, MIR9-1HG, MIR9-3HG, MIR924, MIR924HG, MIR933, MIR942, MIR99AHG, MIRLET7A2, MIRLET7D, MIRLET7I, MIRLET7IHG, MIS12, MIS18A, MIS18BP1, MISFA, MISO1,
MISP, MISP3, MITD1, MITF, MIX23, MIXL1, MKI67, MKKS, MKLN1, MKLN1-AS, MKNK1, MKNK2, MKRN1, MKRN2, MKRN2OS, MKRN3, MKRN4P, MKS1, MKX, MLC1, MLEC, MLF1, MLF1-DT, MLF2, MLH1,
MLKL, MLLT1, MLLT10, MLLT3, MLLT6, MLNR, MLPH, MLST8, MLX, MLXIP, MLXIPL, MLYCD, MMAB, MMACHC, MMADHC, MMD, MME, MMEL1, MMGT1, MMP11, MMP13, MMP14, MMP15, MMP16, MMP17,
MMP19, MMP2, MMP20, MMP23B, MMP24, MMP24OS, MMP25, MMP28, MMP3, MMP7, MMP9, MMRN1, MMRN2, MMS19, MMS22L, MMUT, MN1, MNAT1, MND1, MNMIP1, MNS1, MNT, MNX1, MNX1-AS2, MOAP1,
MOB1A, MOB1B, MOB3A, MOB3B, MOB3C, MOB4, MOCOS, MOCS1, MOCS2, MOCS2-DT, MOCS3, MOGAT3, MOGS, MOK, MON1A, MON1B, MON2, MORC2, MORC2-AS1, MORC3, MORC4, MORF4L1, MORF4L2, MORN1, MORN2,
MORN3, MORN4, MORN5, MOSMO, MOSPD1, MOSPD2, MOSPD3, MOV10, MOV10L1, MOXD1, MPC1, MPC2, MPDU1, MPDU1-AS1, MPDZ, MPG, MPHOSPH10, MPHOSPH10P1, MPHOSPH6, MPHOSPH8, MPHOSPH9, MPI, MPIG6B, MPL, MPLKIP,
MPND, MPO, MPP1, MPP2, MPP3, MPP4, MPPE1, MPPE1P2, MPPED2, MPRIP, MPST, MPV17, MPV17L, MPV17L2, MPZ, MPZL1, MR1, MRAP2, MRAS, MRC2, MRE11, MREG, MRFAP1, MRFAP1L1, MRFAP1L2,
MRGBP, MRGPRF, MRGPRG, MRGPRG-AS1, MRGPRX1, MRI1, MRM1, MRM2, MRM3, MRNIP, MRNIP-DT, MRO, MROCKI, MROH1, MROH5, MROH6, MROH7, MROH7-TTC4, MROH8, MRPL1, MRPL10, MRPL11, MRPL12, MRPL13, MRPL14,
MRPL15, MRPL16, MRPL17, MRPL18, MRPL19, MRPL2, MRPL20, MRPL20-AS1, MRPL21, MRPL22, MRPL23, MRPL24, MRPL27, MRPL28, MRPL3, MRPL30, MRPL32, MRPL33, MRPL34, MRPL35, MRPL36, MRPL37, MRPL38, MRPL39, MRPL4,
MRPL40, MRPL41, MRPL42, MRPL42P6, MRPL43, MRPL44, MRPL45, MRPL46, MRPL47, MRPL48, MRPL49, MRPL50, MRPL51, MRPL52, MRPL53, MRPL54, MRPL55, MRPL57, MRPL58, MRPL9, MRPS10, MRPS11, MRPS12, MRPS14, MRPS15,
MRPS16, MRPS17, MRPS18A, MRPS18B, MRPS18C, MRPS2, MRPS21, MRPS22, MRPS23, MRPS24, MRPS25, MRPS26, MRPS27, MRPS28, MRPS30, MRPS30-DT, MRPS31, MRPS31P1, MRPS31P5, MRPS33, MRPS34, MRPS35, MRPS36P3, MRPS5, MRPS6,
MRPS7, MRPS9, MRPS9-AS1, MRRF, MRS2, MRTFA, MRTFB, MRTO4, MS4A1, MS4A13, MS4A14, MS4A6A, MS4A7, MS4A8, MSANTD1, MSANTD2, MSANTD2-AS1, MSANTD3, MSANTD4, MSC, MSC-AS1, MSH2, MSH3, MSH4, MSH5,
MSH5-SAPCD1, MSH6, MSI1, MSI2, MSI2-AS1, MSL1, MSL2, MSL3, MSL3P1, MSLN, MSLNL, MSMO1, MSMP, MSN, MSR1, MSRA, MSRB1, MSRB2, MSRB3, MST1, MST1L, MST1R, MSTO1, MSX1, MSX2,
MT-ATP6, MT-ATP8, MT-CO1, MT-CO2, MT-CO3, MT-CYB, MT-ND1, MT-ND3, MT-ND4, MT-ND4L, MT-ND5, MT-ND6, MT-RNR1, MT-RNR2, MT-TA, MT-TC, MT-TD, MT-TE, MT-TF, MT-TG, MT-TH, MT-TI, MT-TK, MT-TL1, MT-TL2,
MT-TM, MT-TN, MT-TP, MT-TQ, MT-TR, MT-TS1, MT-TS2, MT-TT, MT-TV, MT-TW, MT-TY, MT1E, MT1F, MT1G, MT1H, MT1JP, MT1M, MT1X, MT2A, MT3, MTA1, MTA1-DT, MTA2, MTA3, MTA3P1,
MTAP, MTARC1, MTBP, MTCH1, MTCH2, MTCL1, MTCL2, MTCL3, MTCO1P40, MTCO1P53, MTCO3P12, MTCO3P38, MTCO3P47, MTCP1, MTDH, MTERF1, MTERF2, MTERF3, MTERF4, MTF1, MTF2, MTFMT, MTFP1, MTFR1, MTFR1L,
MTFR2, MTG1, MTG2, MTHFD1, MTHFD1L, MTHFD2, MTHFD2L, MTHFR, MTHFS, MTHFSD, MTIF2, MTIF3, MTLN, MTM1, MTMR1, MTMR10, MTMR11, MTMR12, MTMR14, MTMR2, MTMR3, MTMR4, MTMR7, MTMR8, MTMR9,
MTMR9LP, MTNAP1, MTND1P15, MTND3P25, MTND4LP30, MTND4P12, MTND4P24, MTND5P11, MTND5P24, MTND5P8, MTNR1A, MTNR1B, MTO1, MTOR, MTPAP, MTPN, MTR, MTRES1, MTREX, MTRF1, MTRF1L, MTRFR, MTRR, MTSS1, MTSS2,
MTTP, MTURN, MTUS1, MTUS1-DT, MTX1, MTX2, MTX3, MUC1, MUC12, MUC12-AS1, MUC13, MUC19, MUC20, MUC21, MUC22, MUC3A, MUC4, MUC5B, MUC6, MUCL3, MUL1, MUS81, MUTYH, MVB12A, MVB12B,
MVD, MVK, MVP, MX1, MX2, MXD1, MXD3, MXD4, MXI1, MXRA7, MXRA8, MYADM, MYB, MYBBP1A, MYBL1, MYBL2, MYBPC1, MYBPC2, MYBPH, MYBPHL, MYC, MYCBP, MYCBP2, MYCBP2-AS1, MYCBPAP,
MYCL, MYCL-AS1, MYCN, MYCNOS, MYD88, MYDGF, MYEF2, MYEOV, MYG1, MYH10, MYH11, MYH14, MYH4, MYH7B, MYH9, MYH9-DT, MYL1, MYL11, MYL12-AS1, MYL12A, MYL12B, MYL3, MYL4, MYL5, MYL6,
MYL6B, MYL6B-AS1, MYL9, MYLIP, MYLK, MYLK3, MYMX, MYNN, MYO10, MYO15A, MYO15B, MYO18A, MYO18B, MYO19, MYO1A, MYO1B, MYO1B-AS1, MYO1C, MYO1D, MYO1E, MYO1F, MYO1G, MYO1H, MYO3A, MYO3B-AS1,
MYO5A, MYO5B, MYO5C, MYO6, MYO7A, MYO7B, MYO9A, MYO9B, MYOCOS, MYOF, MYOM1, MYOM2, MYOM3, MYORG, MYOZ1, MYOZ3, MYPN, MYPOP, MYRF, MYRIP, MYSM1, MYT1L, MZB1, MZF1, MZT1,
MZT2A, MZT2B, N4BP1, N4BP2, N4BP2L1, N4BP2L2, N4BP3, NAA10, NAA11, NAA15, NAA16, NAA20, NAA25, NAA30, NAA35, NAA38, NAA40, NAA50, NAA50P2, NAA60, NAA80, NAAA, NAALAD2, NAALADL1, NAALADL2,
NAB1, NAB2, NABP1, NABP2, NACA, NACA4P, NACAD, NACC1, NACC2, NADK, NADK2, NADSYN1, NAE1, NAF1, NAGA, NAGK, NAGLU, NAGPA, NAGPA-AS1, NAGS, NAIF1, NALF1, NALF2, NALT1, NAMPT,
NAMPT-AS1, NANOS1, NANOS2, NANOS3, NANP, NANS, NAP1L1, NAP1L4, NAPA, NAPB, NAPEPLD, NAPG, NAPRT, NAPSB, NARF, NARF-AS2, NARS1, NARS2, NASP, NAT1, NAT10, NAT14, NAT16, NAT8, NAT9,
NATD1, NAV1, NAV2, NAV3, NAXD, NAXD-AS1, NAXE, NBAS, NBDY, NBEA, NBEAL1, NBEAL2, NBN, NBPF1, NBPF11, NBPF12, NBPF14, NBPF19, NBPF25P, NBPF26, NBPF3, NBPF9, NBR1, NBR2, NCALD,
NCAM1, NCAM1-AS2, NCAM2, NCAPD2, NCAPD2P1, NCAPD3, NCAPG, NCAPG2, NCAPH, NCAPH2, NCBP1, NCBP2, NCBP2AS2, NCBP2L, NCBP3, NCCRP1, NCDN, NCEH1, NCF2, NCF4, NCF4-AS1, NCK1, NCK1-DT, NCK2, NCKAP1,
NCKAP1L, NCKAP5-AS2, NCKAP5L, NCKIPSD, NCLN, NCMAP, NCOA1, NCOA2, NCOA3, NCOA4, NCOA5, NCOA6, NCOA7, NCOR1, NCOR2, NCR1, NCR3, NCR3LG1, NCS1, NCSTN, NDC1, NDC80, NDE1, NDEL1, NDFIP1,
NDFIP2, NDFIP2-AS1, NDN, NDNF, NDOR1, NDP-AS1, NDRG1, NDRG2, NDRG3, NDRG4, NDST1, NDST2, NDST3, NDST4, NDUFA1, NDUFA10, NDUFA11, NDUFA12, NDUFA13, NDUFA2, NDUFA3, NDUFA5, NDUFA5P7, NDUFA6, NDUFA6-DT,
NDUFA7, NDUFA8, NDUFA9, NDUFAB1, NDUFAF1, NDUFAF2, NDUFAF3, NDUFAF4, NDUFAF5, NDUFAF6, NDUFAF7, NDUFAF8, NDUFB1, NDUFB10, NDUFB11, NDUFB2, NDUFB2-AS1, NDUFB3, NDUFB4, NDUFB5, NDUFB6, NDUFB7, NDUFB8, NDUFB9, NDUFB9P3,
NDUFC1, NDUFC2, NDUFC2-KCTD14, NDUFS1, NDUFS2, NDUFS3, NDUFS4, NDUFS5, NDUFS6, NDUFS7, NDUFS8, NDUFV1, NDUFV1-DT, NDUFV2, NDUFV2-AS1, NDUFV3, NEAT1, NEBL, NECAB1, NECAB2, NECAB3, NECAP1, NECAP1P2, NECAP2, NECTIN1,
NECTIN2, NECTIN3, NEDD1, NEDD4, NEDD4L, NEDD8, NEDD8-MDP1, NEDD9, NEFH, NEFM, NEGR1, NEIL1, NEIL2, NEIL3, NEK1, NEK10, NEK11, NEK2, NEK2-DT, NEK3, NEK4, NEK5, NEK6, NEK7, NEK8,
NEK9, NELFA, NELFB, NELFCD, NELFE, NELL2, NEMF, NEMP1, NEMP2, NEMP2-DT, NENF, NENFP1, NEO1, NEPRO-AS1, NES, NET1, NETO1, NETO2, NEU1, NEU3, NEU4, NEUID, NEURL1, NEURL1B, NEURL2,
NEURL3, NEURL4, NEUROD2, NEUROD4, NEUROG1, NEUROG2, NEUROG2-AS1, NEUROG3, NEXN, NF1, NF2, NFAM1, NFASC, NFAT5, NFATC1, NFATC2, NFATC2IP, NFATC3, NFATC4, NFE2, NFE2L1, NFE2L1-DT, NFE2L2, NFE2L3, NFE4,
NFIA, NFIA-AS1, NFIB, NFIC, NFIL3, NFIX, NFKB1, NFKB2, NFKBIA, NFKBIB, NFKBID, NFKBIE, NFKBIL1, NFKBIZ, NFRKB, NFS1, NFU1, NFX1, NFXL1, NFYA, NFYB, NFYC, NGDN, NGEF, NGF,
NGFR, NGLY1, NGRN, NHEJ1, NHERF1, NHERF2, NHLRC1, NHLRC2, NHLRC3, NHLRC4, NHP2, NHS, NHSL1, NHSL3, NIBAN1, NIBAN2, NIBAN3, NICN1, NICOL1, NID1, NID2, NIF3L1, NIFK, NIFK-AS1, NIFKP4,
NIM1K, NIN, NINJ1, NINJ2, NINJ2-AS1, NINL, NIP7, NIPA1, NIPA2, NIPAL1, NIPAL2, NIPAL3, NIPAL4, NIPBL, NIPSNAP1, NIPSNAP2, NIPSNAP3B, NISCH, NIT1, NIT2, NKAIN1, NKAIN3, NKAIN4, NKAP, NKAPD1,
NKAPL, NKAPP1, NKD1, NKD2, NKG7, NKILA, NKIRAS1, NKIRAS2, NKPD1, NKRF, NKTR, NKX1-1, NKX2-1, NKX2-2, NKX2-8, NKX3-1, NKX6-1, NKX6-2, NLE1, NLGN1, NLGN2, NLGN4Y, NLK, NLN, NLRC3,
NLRC5, NLRP1, NLRP11, NLRP12, NLRP14, NLRP2, NLRP3, NLRP4, NLRP6, NLRP7, NLRX1, NMBR, NMD3, NME1, NME1-NME2, NME2, NME3, NME4, NME5, NME6, NME7, NME9, NMNAT1, NMNAT2, NMNAT3,
NMRAL1, NMRAL2P, NMRK1, NMT1, NMT2, NMU, NMUR1, NNMT, NNT, NOA1, NOAZFP, NOB1, NOC2L, NOC2LP1, NOC3L, NOC4L, NOCT, NOD1, NOD2, NODAL, NOG, NOL10, NOL11, NOL12, NOL3,
NOL4, NOL4L, NOL4L-AS1, NOL6, NOL7, NOL8, NOL9, NOLC1, NOM1, NOMO1, NOMO2, NOMO3, NONO, NOP10, NOP14, NOP16, NOP2, NOP35P1, NOP53, NOP56, NOP58, NOP9, NOPCHAP1, NORAD, NOS1AP,
NOS2, NOS3, NOSIP, NOSTRIN, NOTCH1, NOTCH2, NOTCH3, NOTUM, NOVA1, NOVA1-DT, NOX1, NOX4, NOX5, NOXA1, NOXO1, NPAS1, NPAS2, NPAS3, NPAS4, NPAT, NPB, NPBWR2, NPC1, NPC2, NPDC1,
NPEPPS, NPEPPSP1, NPFFR1, NPHP1, NPHP3, NPHP3-ACAD11, NPHP3-AS1, NPHP4, NPHS1, NPIPB2, NPL, NPLOC4, NPM1, NPM2, NPM3, NPNT, NPPA, NPPA-AS1, NPPB, NPPC, NPR2, NPR3, NPRL2, NPRL3, NPSR1-AS1,
NPTN, NPTX1, NPTX2, NPTXR, NPW, NPY1R, NPY2R, NPY5R, NQO1, NQO1-AS1, NQO1-DT, NQO2, NQO2-AS1, NR0B1, NR0B2, NR1D1, NR1D2, NR1H2, NR1H3, NR1H4, NR1I2, NR2C1, NR2C2, NR2C2AP, NR2E1,
NR2F1, NR2F1-AS1, NR2F2, NR2F2-AS1, NR2F6, NR3C1, NR3C2, NR4A1, NR4A2, NR4A3, NR5A1, NR6A1, NRAD1, NRAL, NRARP, NRAV, NRBF2, NRBP1, NRBP2, NRCAM, NRDC, NRDE2, NREP, NREPP2, NRF1,
NRG1, NRG2, NRG3, NRG4, NRGN, NRIP1, NRIP3, NRIP3-DT, NRL, NRM, NRN1, NRN1L, NRP1, NRP2, NRROS, NRSN2, NRSN2-AS1, NRTN, NRXN1, NRXN2, NRXN3, NSA2, NSD1, NSD2, NSD3,
NSDHL, NSFL1C, NSG1, NSG2, NSL1, NSMAF, NSMCE1, NSMCE1-DT, NSMCE2, NSMCE3, NSMCE4A, NSMF, NSRP1, NSUN2, NSUN3, NSUN4, NSUN5, NSUN5P1, NSUN5P2, NSUN6, NSUN7, NT5C, NT5C1A, NT5C2, NT5C3A,
NT5C3AP1, NT5C3B, NT5DC1, NT5DC2, NT5DC3, NT5E, NT5M, NTAN1, NTAN1P3, NTAQ1, NTF3, NTF4, NTHL1, NTM, NTMT1, NTN1, NTN3, NTN4, NTN5, NTNG1, NTNG2, NTPCR, NTRK1, NTRK2, NTRK3,
NTS, NTSR1, NUAK2, NUB1, NUBP1, NUBP2, NUBPL, NUCB1, NUCB1-AS1, NUCB2, NUCKS1, NUCLEOLIN, NUDC, NUDCD1, NUDCD2, NUDCD3, NUDT1, NUDT12, NUDT13, NUDT14, NUDT16, NUDT16-DT, NUDT16L1, NUDT16L2P, NUDT17,
NUDT18, NUDT19, NUDT19P5, NUDT19P6, NUDT2, NUDT21, NUDT22, NUDT3, NUDT4, NUDT5, NUDT6, NUDT7, NUDT8, NUDT9, NUF2, NUFIP1, NUFIP2, NUMA1, NUMBL, NUP107, NUP133, NUP153, NUP155, NUP160, NUP188,
NUP205, NUP210, NUP210L, NUP214, NUP35, NUP37, NUP42, NUP43, NUP50, NUP50-DT, NUP54, NUP58, NUP62, NUP62CL, NUP85, NUP88, NUP93, NUP93-DT, NUP98, NUPR1, NUS1, NUSAP1, NUTF2, NUTM1, NUTM2A-AS1,
NUTM2B-AS1, NVL, NWD1, NWD2, NXF1, NXN, NXNL2, NXPE2P1, NXPE3, NXPH1, NXPH3, NXPH4, NXT1, NXT2, NYAP1, NYAP2, NYNRIN, OAF, OARD1, OAS1, OAS2, OAS3, OASL2P, OAT, OAZ1,
OAZ2, OAZ3, OBI1, OBSCN, OBSCN-AS1, OBSL1, OCA2, OCEL1, OCIAD1, OCIAD2, OCLN, OCRL, ODAD1, ODAD2, ODAD3, ODAD4, ODC1, ODF1, ODF2, ODF2L, ODR4, OFD1, OGA, OGDH, OGDHL,
OGFOD1, OGFOD2, OGFOD3, OGFR, OGFR-AS1, OGFRL1, OGG1, OGN, OGT, OIP5, OIP5-AS1, OLA1, OLAH, OLFM1, OLFM2, OLFM3, OLFML2A, OLFML2B, OLFML3, OLIG1, OLIG3, OLMALINC, OLR1, OMA1, ONECUT1,
ONECUT2, OOEP, OPA1, OPA1-AS1, OPA3, OPCML, OPLAH, OPN3, OPRD1, OPRK1, OPRL1, OPRM1, OPTC, OPTN, OR1F2P, OR1J1, OR1M1, OR1X1P, OR1X5P, OR2AD1P, OR2B3, OR2H4P, OR2L1P, OR2W1-AS1, OR4S1,
OR51D1, OR52A1, OR52E7P, OR52N1, OR52N3P, OR5V1, OR6M1, OR6V1, OR7A10, OR7E14P, OR7E46P, OR7G3, OR8B4, OR8G2P, OR8X1P, ORAI1, ORAI2, ORAI3, ORC1, ORC2, ORC3, ORC4, ORC5, ORC6, ORM2,
ORMDL1, ORMDL2, ORMDL3, OS9, OSBP, OSBP2, OSBPL10, OSBPL11, OSBPL1A, OSBPL3, OSBPL5, OSBPL6, OSBPL7, OSBPL8, OSBPL9, OSCAR, OSCP1, OSER1, OSER1-DT, OSGEP, OSGEPL1, OSGEPL1-AS1, OSGIN1, OSGIN2, OSM,
OSMR, OSR2, OST4, OSTC, OSTF1, OSTM1, OTOA, OTOAP1, OTOP1, OTOP2, OTOR, OTUB1, OTUB2, OTUD1, OTUD3, OTUD4, OTUD5, OTUD6A, OTUD6B, OTUD6B-AS1, OTUD7A, OTUD7B, OTULIN, OTULIN-DT, OTULINL,
OTX1, OVCA2, OVGP1, OVOL1, OVOL1-AS1, OVOL2, OXA1L, OXA1L-DT, OXCT1, OXCT2, OXCT2P1, OXER1, OXLD1, OXNAD1, OXR1, OXSM, OXSR1, OXT, OXTR, P2RX1, P2RX2, P2RX3, P2RX4, P2RX5, P2RX5-TAX1BP3,
P2RX6, P2RY11, P2RY14, P2RY2, P2RY6, P2RY8, P3H1, P3H2, P3H2-AS1, P3H3, P3H4, P4HA1, P4HA2, P4HA2-AS1, P4HA3, P4HB, P4HTM, PA2G4, PAAF1, PABIR1, PABIR2, PABIR3, PABPC1, PABPC1L, PABPC4,
PABPC4-AS1, PABPC5, PABPN1, PACC1, PACRG, PACRGL, PACS1, PACS2, PACSIN1, PACSIN2, PACSIN3, PADI1, PADI2, PADI4, PAEP, PAF1, PAFAH1B1, PAFAH1B2, PAFAH1B3, PAFAH2, PAG1, PAGR1, PAH, PAICS, PAIP1,
PAIP2, PAIP2B, PAK1, PAK1IP1, PAK2, PAK4, PAK6-AS1, PALB2, PALD1, PALLD, PALM, PALM2, PALM3, PALMD, PALS1, PALS2, PAM, PAM16, PAN2, PAN3, PANK1, PANK1-AS1, PANK2, PANK3, PANK4,
PANO1, PANX1, PANX2, PAOX, PAPLN, PAPOLA, PAPOLB, PAPOLG, PAPPA2, PAPSS1, PAPSS2, PAQR3, PAQR4, PAQR5, PAQR5-DT, PAQR7, PAQR8, PAQR9, PAQR9-AS1, PARAIL, PARD3, PARD3B, PARD6A, PARD6B, PARD6G-AS1,
PARG, PARGP1, PARK7, PARL, PARM1, PARN, PARP1, PARP10, PARP11, PARP12, PARP14, PARP16, PARP2, PARP3, PARP4, PARP6, PARP8, PARP9, PARPBP, PARS2, PARVA, PARVB, PARVG, PASD1, PASK,
PATJ, PATL1, PATL1-DT, PATL2, PATZ1, PAWR, PAWRP1, PAX1, PAX2, PAX5, PAX6, PAX7, PAX8, PAX8-AS1, PAX9, PAXBP1, PAXBP1-AS1, PAXIP1, PAXIP1-DT, PBDC1, PBK, PBLD, PBRM1, PBX1, PBX2,
PBX3, PBX4, PBXIP1, PC, PCAT7, PCBD1, PCBD2, PCBP1, PCBP1-AS1, PCBP2, PCBP3, PCBP4, PCCA, PCCB, PCDH1, PCDH10, PCDH12, PCDH18, PCDH7, PCDH8, PCDH9, PCDHA10, PCDHA12, PCDHA13, PCDHA3,
PCDHA4, PCDHA7, PCDHA8, PCDHAC1, PCDHAC2, PCDHB1-AS1, PCDHB10, PCDHB16, PCDHB2, PCDHB5, PCDHB6, PCDHB9, PCDHGA1, PCDHGA11, PCDHGA12, PCDHGA3, PCDHGA8, PCDHGA9, PCDHGB1, PCDHGB2, PCDHGB3, PCDHGB6, PCDHGB7, PCDHGC3, PCDHGC5,
PCED1A, PCED1B, PCED1B-AS1, PCF11, PCGF1, PCGF2, PCGF3, PCGF3-AS1, PCGF5, PCGF6, PCID2, PCIF1, PCK2, PCLAF, PCLO, PCM1, PCMT1, PCMTD1, PCMTD2, PCNA, PCNP, PCNT, PCNX1, PCNX2, PCNX3,
PCNX4, PCNX4-DT, PCOLCE, PCOLCE-AS1, PCOLCE2, PCOTH, PCSK1, PCSK1N, PCSK2, PCSK4, PCSK5, PCSK6, PCSK6-AS1, PCSK7, PCSK9, PCTP, PCYOX1, PCYOX1L, PCYT1A, PCYT1B, PCYT2, PDAP1, PDCD1, PDCD10, PDCD11,
PDCD1LG2, PDCD2, PDCD2L, PDCD2P1, PDCD4, PDCD5, PDCD6, PDCD6IP, PDCD6IPP2, PDCD7, PDCL, PDCL3, PDE11A, PDE1B, PDE1C, PDE2A, PDE2A-AS1, PDE3A, PDE3B, PDE4A, PDE4B, PDE4C, PDE4D, PDE4D-AS1, PDE4DIP,
PDE4DIPP6, PDE5A, PDE6B, PDE6D, PDE7A, PDE7B, PDE7B-AS1, PDE8A, PDE8B, PDE9A, PDF, PDGFA, PDGFA-DT, PDGFB, PDGFC, PDGFD, PDGFRA, PDGFRB, PDHA1, PDHB, PDHX, PDIA2, PDIA3, PDIA4, PDIA5,
PDIA6, PDIK1L, PDK1, PDK2, PDK3, PDK4, PDLIM1, PDLIM2, PDLIM4, PDLIM5, PDLIM7, PDP1, PDP2, PDPK1, PDPR, PDPR2P, PDRG1, PDS5A, PDS5B, PDSS1, PDSS2, PDXDC1, PDXDC2P, PDXDC2P-NPIPB14P, PDXK,
PDXP, PDXP-DT, PDYN, PDZD11, PDZD2, PDZD4, PDZD7, PDZD8, PDZD9, PDZK1, PDZK1IP1, PEA15, PEAK1, PEAK3, PEAR1, PEBP1, PEBP4, PEBP4-AS1, PECAM1, PECR, PEDS1, PEDS1-UBE2V1, PEF1, PEG10, PEG13,
PEG3, PELATON, PELI1, PELI2, PELI3, PELO, PELO-AS1, PELP1, PELP1-DT, PEMT, PENK, PENK-AS1, PEPD, PER1, PER2, PER3, PERM1, PERP, PES1, PES1P1, PET100, PET117, PEX1, PEX10, PEX11A,
PEX11B, PEX11G, PEX12, PEX13, PEX14, PEX16, PEX19, PEX2, PEX26, PEX3, PEX39, PEX5, PEX5L, PEX6, PEX7, PFAS, PFDN1, PFDN2, PFDN4, PFDN5, PFDN6, PFKFB1, PFKFB2, PFKFB3, PFKFB3-AS1,
PFKFB4, PFKL, PFKM, PFKP, PFKP-DT, PFN1, PFN2, PFN3, PFN4, PGAM1, PGAM2, PGAM5, PGAP1, PGAP2, PGAP3, PGAP4, PGAP6, PGBD1, PGBD2, PGBD4, PGBD5, PGC, PGCKA1, PGD, PGF,
PGGHG, PGGT1B, PGK1, PGLS, PGLS-DT, PGM1, PGM2, PGM2L1, PGM3, PGM5, PGM5P2, PGM5P3-AS1, PGP, PGPEP1, PGPEP1L, PGR, PGRMC1, PGRMC2, PGS1, PHACTR1, PHACTR2, PHACTR2P1, PHACTR4, PHAF1, PHAX,
PHB1, PHB2, PHC1, PHC2, PHC3, PHETA1, PHETA2, PHF1, PHF10, PHF11, PHF12, PHF13, PHF14, PHF19, PHF2, PHF20, PHF20L1, PHF21A, PHF21B, PHF23, PHF24, PHF3, PHF5A, PHF6, PHF7,
PHF8, PHGR1, PHIP, PHKA2, PHKB, PHKG1, PHKG2, PHLDA1, PHLDA2, PHLDA3, PHLDB1, PHLDB2, PHLDB3, PHLPP1, PHLPP2, PHOSPHO1, PHOSPHO2, PHOX2B, PHOX2B-AS1, PHPT1, PHRF1, PHTF1, PHTF2, PHYH, PHYHD1,
PHYHIP, PHYHIPL, PHYKPL, PI15, PI16, PI4K2A, PI4K2B, PI4KA, PI4KB, PIANP, PIAS1, PIAS2, PIAS3, PIAS4, PIBF1, PICALM, PICART1, PICK1, PICSAR, PIDD1, PIERCE1, PIERCE2, PIEZO1, PIEZO2, PIF1,
PIGA, PIGB, PIGBOS1, PIGC, PIGF, PIGG, PIGH, PIGK, PIGL, PIGM, PIGN, PIGO, PIGO-AS1, PIGP, PIGQ, PIGR, PIGS, PIGT, PIGU, PIGV, PIGW, PIGX, PIGZ, PIH1D1, PIH1D2,
PIK3AP1, PIK3C2A, PIK3C2B, PIK3C3, PIK3CA, PIK3CA-DT, PIK3CB, PIK3CD, PIK3CD-AS2, PIK3CG, PIK3IP1, PIK3R1, PIK3R2, PIK3R3, PIK3R4, PIK3R5, PIK3R5-DT, PIKFYVE, PILRA, PIM1, PIM2, PIM3, PIMREG, PIN1, PIN1-DT,
PIN4, PINK1, PINLYP, PINX1, PIP4K2A, PIP4K2B, PIP4K2C, PIP4P1, PIP4P2, PIP5K1A, PIP5K1B, PIP5K1C, PIP5KL1, PIPOX, PIR, PIRAT1, PISD, PITHD1, PITPNA, PITPNA-AS1, PITPNB, PITPNC1, PITPNM1, PITPNM2, PITRM1,
PITX1, PITX1-AS1, PITX2, PITX3, PIWIL1, PIWIL2, PIWIL4, PIWIL4-AS1, PJA1, PJA2, PJVK, PKD1, PKD1-AS1, PKD1L2, PKD1P6, PKD2, PKD2L2, PKDCC, PKDREJ, PKHD1L1, PKIA, PKIB, PKIG, PKM, PKMYT1,
PKN1, PKN2, PKN3, PKNOX1, PKNOX2-DT, PKP2, PKP3, PKP4, PKP4-AS1, PLA2G12A, PLA2G15, PLA2G2C, PLA2G4A, PLA2G4B, PLA2G4C, PLA2G4E-AS1, PLA2G4F, PLA2G6, PLA2R1, PLAA, PLAAT3, PLAAT5, PLAC8, PLAC9, PLAC9P1,
PLAG1, PLAGL1, PLAGL2, PLAT, PLAU, PLAUR, PLB1, PLBD1, PLBD1-AS1, PLBD2, PLCB2, PLCB3, PLCB4, PLCD1, PLCD3, PLCD4, PLCG1, PLCG1-AS1, PLCH1, PLCH2, PLCL1, PLCL2, PLCXD1, PLCXD2, PLCZ1,
PLD1, PLD2, PLD3, PLD4, PLD6, PLEC, PLEK, PLEK2, PLEKHA1, PLEKHA2, PLEKHA3, PLEKHA4, PLEKHA5, PLEKHA6, PLEKHA7, PLEKHA8, PLEKHA8P1, PLEKHB1, PLEKHB2, PLEKHD1, PLEKHF1, PLEKHF2, PLEKHG1, PLEKHG2, PLEKHG3,
PLEKHG4, PLEKHG4B, PLEKHG5, PLEKHG6, PLEKHG7, PLEKHH1, PLEKHH2, PLEKHH3, PLEKHJ1, PLEKHM1, PLEKHM1P1, PLEKHM2, PLEKHM3, PLEKHN1, PLEKHO1, PLEKHO2, PLEKHS1, PLG, PLGRKT, PLIN2, PLIN3, PLIN4, PLIN5, PLK1, PLK2,
PLK3, PLK4, PLK5, PLLP, PLOD1, PLOD2, PLOD3, PLP1, PLP2, PLPBP, PLPP1, PLPP2, PLPP3, PLPP4, PLPP5, PLPP6, PLPP7, PLPPR1, PLPPR2, PLPPR3, PLPPR5, PLRG1, PLS1, PLS3, PLSCR1,
PLSCR2, PLSCR3, PLSCR4, PLTP, PLVAP, PLXDC1, PLXDC2, PLXNA2, PLXNA3, PLXNA4, PLXNB1, PLXNB2, PLXNB3, PLXNC1, PLXND1, PM20D1, PM20D2, PMAIP1, PMEL, PMEPA1, PMF1, PMF1-BGLAP, PMFBP1, PML, PMM1,
PMP2, PMP22, PMPCA, PMPCB, PMS1, PMS2, PMS2CL, PMS2P3, PMS2P4, PMVK, PNCK, PNISR, PNKD, PNKP, PNLDC1, PNMA1, PNMA2, PNMA3, PNMA8A, PNMA8B, PNMA8C, PNMT, PNN, PNO1, PNOC,
PNP, PNPLA1, PNPLA2, PNPLA3, PNPLA4, PNPLA6, PNPLA7, PNPLA8, PNPO, PNPT1, PNRC1, PNRC1-DT, PNRC2, POC1A, POC1B-GALNT4, POC5, PODN, PODNL1, PODXL, PODXL2, POF1B, POFUT1, POFUT2, POFUT3, POFUT4,
POGK, POGLUT1, POGLUT2, POGLUT3, POGZ, POLA1, POLA2, POLB, POLD1, POLD2, POLD3, POLD4, POLDIP2, POLDIP3, POLE, POLE2, POLE3, POLE4, POLG, POLG-DT, POLG2, POLH, POLI, POLK, POLL,
POLM, POLN, POLQ, POLR1A, POLR1B, POLR1C, POLR1E, POLR1F, POLR1G, POLR1H, POLR1HASP, POLR2B, POLR2C, POLR2D, POLR2E, POLR2F, POLR2F-AS1, POLR2G, POLR2H, POLR2I, POLR2J, POLR2J2, POLR2J2-UPK3BL1, POLR2J3-UPK3BL2, POLR2J4,
POLR2K, POLR2L, POLR2M, POLR3A, POLR3B, POLR3C, POLR3D, POLR3E, POLR3F, POLR3G, POLR3GL, POLR3H, POLR3K, POLRMT, POM121, POM121C, POM121L2, POMGNT1, POMGNT2, POMK, POMP, POMT1, POMT2, POMZP3, PON2,
PON3, POP1, POP4, POP5, POP7, POPDC1, POPDC1-AS1, POPDC3, POR, PORCN, PORCN-DT, POT1, POTEF, POU2AF1, POU2AF2, POU2AF3, POU2F1, POU2F2, POU2F3, POU3F1, POU3F2, POU3F3, POU4F1, POU4F2, POU4F3,
POU5F1, POU6F1, POU6F2, POU6F2-AS1, PPA1, PPA2, PPAN, PPAN-P2RY11, PPARA, PPARD, PPARG, PPARGC1A, PPARGC1B, PPAT, PPATP1, PPCDC, PPCS, PPDPF, PPEF1, PPFIA1, PPFIA1P1, PPFIA3, PPFIA4, PPFIBP1, PPFIBP2,
PPHLN1, PPIA, PPIAP37, PPIAP49, PPIAP57, PPIAP63, PPIAP86, PPIAP88, PPIB, PPIC, PPID, PPIE, PPIEL, PPIF, PPIG, PPIH, PPIL1, PPIL2, PPIL3, PPIL4, PPIL6, PPIP5K2, PPL, PPM1A, PPM1B,
PPM1D, PPM1E, PPM1F, PPM1G, PPM1H, PPM1J, PPM1K, PPM1K-DT, PPM1L, PPM1M, PPM1N, PPME1, PPOX, PPP1CA, PPP1CB, PPP1CC, PPP1R10, PPP1R11, PPP1R12A, PPP1R12A-AS1, PPP1R12B, PPP1R12C, PPP1R13B, PPP1R13B-DT, PPP1R13L,
PPP1R14A, PPP1R14B, PPP1R14B-AS1, PPP1R14D, PPP1R15A, PPP1R15B, PPP1R16A, PPP1R16B, PPP1R18, PPP1R1A, PPP1R1B, PPP1R1C, PPP1R2, PPP1R21, PPP1R26, PPP1R26-AS1, PPP1R26P1, PPP1R2B, PPP1R35, PPP1R35-AS1, PPP1R36, PPP1R37, PPP1R3B, PPP1R3C, PPP1R3D,
PPP1R3E, PPP1R3F, PPP1R3G, PPP1R42, PPP1R7, PPP1R8, PPP1R9A, PPP1R9B, PPP2CA, PPP2CB, PPP2R1A, PPP2R1B, PPP2R2A, PPP2R2C, PPP2R2D, PPP2R3A, PPP2R3B, PPP2R3C, PPP2R5A, PPP2R5B, PPP2R5C, PPP2R5CP, PPP2R5D, PPP2R5E, PPP3CA,
PPP3CA-DT, PPP3CB, PPP3CB-AS1, PPP3CC, PPP3R1, PPP4C, PPP4R1, PPP4R2, PPP4R3A, PPP4R3B, PPP4R3B-DT, PPP4R4, PPP5C, PPP5D1P, PPP6C, PPP6R1, PPP6R2, PPP6R3, PPRC1, PPT1, PPT2, PPT2-EGFL8, PPTC7, PPWD1, PQBP1,
PRAC2, PRADC1, PRADX, PRAF2, PRAG1, PRAME, PRAME-AS, PRAMENP, PRANCR, PRAP1, PRC1, PRCC, PRCD, PRCP, PRDM1, PRDM10, PRDM10-DT, PRDM11, PRDM12, PRDM15, PRDM16, PRDM16-DT, PRDM2, PRDM4, PRDM5,
PRDM6, PRDM6-AS1, PRDM7, PRDM8, PRDM9, PRDX1, PRDX2, PRDX3, PRDX4, PRDX5, PRDX6, PREB, PRECSIT, PRELID1, PRELID2, PRELID3A, PRELID3B, PREP, PREPL, PREX1, PREX2, PRF1, PRH1, PRH1-PRR4, PRICKLE1,
PRICKLE2, PRICKLE2-DT, PRICKLE3, PRIM1, PRIM2, PRIMA1, PRIMPOL, PRKAA1, PRKAA2, PRKAB1, PRKAB1-AS1, PRKAB2, PRKACA, PRKACB, PRKAG1, PRKAG2, PRKAR1A, PRKAR1B, PRKAR1B-AS1, PRKAR2A, PRKAR2A-AS1, PRKAR2B, PRKCA, PRKCB, PRKCD,
PRKCE, PRKCG, PRKCH, PRKCI, PRKCQ, PRKCQ-AS1, PRKCSH, PRKCZ, PRKCZ-DT, PRKD1, PRKD2, PRKD3, PRKD3-DT, PRKDC, PRKG1, PRKG1-AS1, PRKG2, PRKG2-AS1, PRKN, PRKRA, PRKRIP1, PRKX, PRKY, PRLH, PRLR,
PRMT1, PRMT2, PRMT2IP, PRMT3, PRMT5, PRMT5-DT, PRMT6, PRMT7, PRMT8, PRMT9, PRND, PRNP, PRNT, PROB1, PROC, PROCA1, PROCR, PRODH2, PRODHLP, PROK2, PROKR1, PROM1, PROM2, PRORP, PRORSD1P,
PROS1, PROSER1, PROSER2, PROSER2-AS1, PROSER3, PROX1, PROX1-AS1, PROZ, PRP4K, PRPF18, PRPF19, PRPF3, PRPF31, PRPF38A, PRPF38B, PRPF39, PRPF39-DT, PRPF4, PRPF40A, PRPF40B, PRPF6, PRPF8, PRPH, PRPS1, PRPS2,
PRPSAP1, PRPSAP2, PRR11, PRR12, PRR13, PRR14, PRR14L, PRR15, PRR15L, PRR16, PRR18, PRR19, PRR23A, PRR29, PRR3, PRR35, PRR36, PRR4, PRR5, PRR5-ARHGAP8, PRR5L, PRR7, PRRC1, PRRC2A, PRRC2B,
PRRC2C, PRRG1, PRRG2, PRRG3, PRRG4, PRRT1, PRRT1B, PRRT2, PRRT3, PRRT3-AS1, PRRT4, PRRX2, PRRX2-AS1, PRSS12, PRSS16, PRSS21, PRSS22, PRSS23, PRSS27, PRSS30P, PRSS35, PRSS36, PRSS38, PRSS41, PRSS47P,
PRSS48, PRSS55, PRSS56, PRSS57, PRTFDC1, PRTG, PRTN3, PRUNE1, PRUNE2, PRX, PRXL2A, PRXL2B, PRXL2C, PSAP, PSAT1, PSCA, PSD, PSD2, PSD2-AS1, PSD3, PSD4, PSEN1, PSEN2, PSENEN, PSIP1,
PSKH1, PSMA1, PSMA2, PSMA3, PSMA3-AS1, PSMA4, PSMA5, PSMA6, PSMA7, PSMA8, PSMB1, PSMB10, PSMB3, PSMB4, PSMB5, PSMB6, PSMB7, PSMB8, PSMB9, PSMC1, PSMC1P7, PSMC2, PSMC3, PSMC3IP, PSMC4,
PSMC5, PSMC6, PSMD1, PSMD10, PSMD11, PSMD12, PSMD13, PSMD14, PSMD14-DT, PSMD2, PSMD3, PSMD4, PSMD5, PSMD6, PSMD6-AS2, PSMD7, PSMD7-DT, PSMD8, PSMD9, PSME1, PSME2, PSME3, PSME3IP1, PSME4, PSMF1,
PSMG1, PSMG2, PSMG3, PSMG3-AS1, PSMG4, PSORS1C1, PSPC1, PSPH, PSRC1, PSTK, PSTPIP1, PSTPIP2, PTAFR, PTAR1, PTBP1, PTBP2, PTBP3, PTCD1, PTCD2, PTCD3, PTCH1, PTCH2, PTCHD4, PTDSS1, PTDSS2,
PTEN, PTENP1, PTENP1-AS, PTER, PTF1A, PTGDR, PTGDS, PTGER1, PTGER2, PTGER3, PTGER4, PTGES, PTGES2, PTGES2-DT, PTGES3, PTGES3L, PTGES3L-AARSD1, PTGES3P4, PTGFR, PTGFRN, PTGIR, PTGR1, PTGR2, PTGR3, PTGS1,
PTGS2, PTH1R, PTH2, PTH2R, PTHLH, PTK2, PTK2B, PTK6, PTK7, PTMA, PTMS, PTOV1, PTOV1-AS1, PTP4A1, PTP4A2, PTP4A3, PTPA, PTPDC1, PTPMT1, PTPN1, PTPN11, PTPN12, PTPN13, PTPN14, PTPN18,
PTPN2, PTPN21, PTPN22, PTPN23, PTPN23-DT, PTPN3, PTPN4, PTPN5, PTPN6, PTPN7, PTPN9, PTPRA, PTPRB, PTPRC, PTPRD, PTPRD-AS1, PTPRD-DT, PTPRE, PTPRF, PTPRG, PTPRG-AS1, PTPRH, PTPRJ, PTPRK, PTPRM,
PTPRN2, PTPRO, PTPRS, PTPRU, PTPRZ1, PTRH1, PTRH2, PTRHD1, PTS, PTTG1, PTTG1IP, PTTG2, PTX3, PUDP, PUF60, PUM1, PUM2, PURA, PURB, PURG, PURPL, PUS1, PUS10, PUS3, PUS7,
PUS7L, PUSL1, PVALB, PVR, PVT1, PWAR1, PWP1, PWP2, PWWP2A, PWWP2B, PWWP3A, PWWP3B, PXDC1, PXDN, PXDNL, PXK, PXMP2, PXMP4, PXN, PXN-AS1, PXT1, PXYLP1, PYCARD, PYCARD-AS1, PYCR1,
PYCR2, PYCR3, PYDC1, PYGB, PYGL, PYGM, PYGO1, PYGO2, PYHIN1, PYM1, PYROXD1, PYROXD2, PYURF, PYY, QARS1, QDPR, QKI, QNG1, QPCT, QPCTL, QPRT, QRFP, QRFPR, QRICH1, QRICH2,
QRSL1, QSER1, QSOX1, QSOX2, QTGAL, QTMAN, QTMAN-AS1, QTRT1, QTRT2, R3HCC1, R3HCC1L, R3HDM1, R3HDM2, R3HDM2-DT, R3HDM4, R3HDML-AS1, RAB10, RAB11A, RAB11B, RAB11B-AS1, RAB11FIP1, RAB11FIP2, RAB11FIP3, RAB11FIP4, RAB11FIP5,
RAB12, RAB13, RAB14, RAB15, RAB17, RAB17-DT, RAB18, RAB19, RAB1A, RAB1B, RAB20, RAB21, RAB22A, RAB23, RAB24, RAB25, RAB26, RAB27A, RAB27B, RAB28, RAB29, RAB2A, RAB2B, RAB30, RAB30-DT,
RAB31, RAB32, RAB33A, RAB33B, RAB33B-AS1, RAB34, RAB35, RAB35-AS1, RAB36, RAB37, RAB38, RAB39A, RAB3A, RAB3B, RAB3C, RAB3D, RAB3GAP1, RAB3GAP2, RAB3IL1, RAB3IP, RAB3IP-DT, RAB40B, RAB40C, RAB42, RAB43,
RAB44, RAB4A, RAB4A-AS1, RAB4B, RAB5A, RAB5B, RAB5C, RAB5IF, RAB6A, RAB6B, RAB6C, RAB6C-AS1, RAB6D, RAB7A, RAB8A, RAB8B, RAB9A, RAB9B, RAB9BP1, RABAC1, RABEP1, RABEP2, RABEPK, RABGAP1, RABGAP1L,
RABGAP1L-AS1, RABGAP1L-DT, RABGEF1, RABGGTA, RABGGTB, RABL2A, RABL2B, RABL3, RABL6, RAC1, RAC2, RAC3, RACGAP1, RACK1, RAD1, RAD17, RAD18, RAD21, RAD21-AS1, RAD23A, RAD23B, RAD50, RAD51, RAD51-AS1, RAD51AP1,
RAD51AP2, RAD51B, RAD51C, RAD51D, RAD52, RAD54B, RAD54L, RAD9A, RAD9B, RADIL, RADX, RAE1, RAET1E, RAET1E-AS1, RAET1G, RAET1K, RAF1, RAG1, RAG2, RAI1, RAI14, RALA, RALB, RALBP1, RALGAPA1
